# Eriodictyol

Organism: Homo sapiens
Source: Probes & Drugs

Targets (12):
- CA12 (carbonic anhydrase 12): biochemical pActivity 7.51
- CA4 (carbonic anhydrase 4): biochemical pActivity 7.14
- CA7 (carbonic anhydrase 7): biochemical pActivity 8.37
- CYP1A1 (cytochrome P450 family 1 subfamily A member 1): biochemical pActivity 4.96
- CYP1A2 (cytochrome P450 family 1 subfamily A member 2): biochemical pActivity 4.34
- CYP1B1 (cytochrome P450 family 1 subfamily B member 1): biochemical pActivity 5.89
- CYP2C19 (cytochrome P450 family 2 subfamily C member 19): biochemical pActivity 4.36
- FTO (FTO alpha-ketoglutarate dependent dioxygenase): biochemical pActivity 5.49
- IP6K2 (inositol hexakisphosphate kinase 2): biochemical pActivity 4.6
- PSMB5 (proteasome 20S subunit beta 5): cellular pActivity 4.81
- RPS6KA3 (ribosomal protein S6 kinase A3): cellular pActivity 5.32
- SLCO2B1 (solute carrier organic anion transporter family member 2B1): cellular pActivity 4.54
